Organism: Homo sapiens
Source: Probes & Drugs

Targets (5):
- DRD3 (dopamine receptor D3): biochemical pActivity 5.0
- TMEM97 (transmembrane protein 97): biochemical pActivity 5.08
- BCL2 (BCL2 apoptosis regulator): biochemical pActivity 6.53
- SLC6A3 (solute carrier family 6 member 3): biochemical pActivity 5.01
- ADRA1D (adrenoceptor alpha 1D): biochemical pActivity 5.0

Compound: A_1210227
